Abnormal thalamus morphology
Homo sapiens, Human Phenotype Ontology gene annotations

An abnormality of the thalamus.

Identifier: HP:0010663
Synonyms: Abnormal shape of thalamus; Abnormality of thalamus morphology; Abnormality of the thalamus
Parent terms: is a Abnormal diencephalon morphology
Child terms with annotated genes: Fusion of the left and right thalami (5); Abnormal thalamic size (10); Abnormal thalamic MRI signal intensity (28); Thalamic edema (1); Thalamic calcification (5); Dysgenesis of the thalamus (1)

Genes with this phenotype in their diseases (8):
- COASY (Coenzyme A synthase): COASY protein-associated neurodegeneration (ORPHA:397725, very frequent)
- PIK3C2A (phosphatidylinositol-4-phosphate 3-kinase catalytic subunit type 2 alpha): Oculoskeletodental syndrome (ORPHA:557003, occasional)
- RANBP2 (RAN binding protein 2): Familial acute necrotizing encephalopathy (ORPHA:88619, frequent)
- SLC6A1 (solute carrier family 6 member 1): Proximal 3p25.3 microdeletion syndrome (ORPHA:435638, occasional)
- SLC6A11 (solute carrier family 6 member 11): Proximal 3p25.3 microdeletion syndrome (ORPHA:435638, occasional)
- TUBA1A (tubulin alpha 1a): Tubulinopathy-associated dysgyria (ORPHA:467166, very frequent)
- TUBB2B (tubulin beta 2B class IIb): Tubulinopathy-associated dysgyria (ORPHA:467166, very frequent)
- TUBB3 (tubulin beta 3 class III): Cortical dysgenesis with pontocerebellar hypoplasia due to TUBB3 mutation (ORPHA:300570, occasional); Tubulinopathy-associated dysgyria (ORPHA:467166, very frequent)

Further genes annotated to more specific terms (48):
- CP (ceruloplasmin)
- SUFU (SUFU negative regulator of hedgehog signaling)
- MYORG (myogenesis regulating glycosidase)
- POLG (DNA polymerase gamma, catalytic subunit)
- SLC2A1 (solute carrier family 2 member 1)
- RRP12 (ribosomal RNA processing 12 homolog)
- GMPPB (GDP-mannose pyrophosphorylase B)
- PDGFB (platelet derived growth factor subunit B)
- JAM2 (junctional adhesion molecule 2)
- PTCH1 (patched 1)
- POMT2 (protein O-mannosyltransferase 2)
- DNM1L (dynamin 1L)
- NDE1 (nudE neurodevelopment protein 1)
- TERT (telomerase reverse transcriptase)
- TWNK (twinkle mtDNA helicase)
- EXOC2 (exocyst complex component 2)
- POMT1 (protein O-mannosyltransferase 1)
- SMARCE1 (SWI/SNF related BAF chromatin remodeling complex subunit E1)
- CMPK2 (cytidine/uridine monophosphate kinase 2)
- SMARCB1 (SWI/SNF related BAF chromatin remodeling complex subunit B1)
- SCP2 (sterol carrier protein 2)
- TREM2 (triggering receptor expressed on myeloid cells 2)
- MTRFR (mitochondrial translation release factor in rescue)
- PIK3CA (phosphatidylinositol-4,5-bisphosphate 3-kinase catalytic subunit alpha)
- HEXB (hexosaminidase subunit beta)
- AKT1 (AKT serine/threonine kinase 1)
- POMGNT1 (protein O-linked mannose N-acetylglucosaminyltransferase 1 (beta 1,2-))
- BAP1 (BRCA1 associated deubiquitinase 1)
- TRAF7 (TNF receptor associated factor 7)
- TBC1D32 (TBC1 domain family member 32)
- BORCS8 (BLOC-1 related complex subunit 8)
- DCC (DCC netrin 1 receptor)
- MFF (mitochondrial fission factor)
- COX10 (cytochrome c oxidase assembly factor heme A:farnesyltransferase COX10)
- FTL (ferritin light chain)
- POMK (protein O-mannose kinase)
- GTPBP3 (GTP binding protein 3, mitochondrial)
- SMO (smoothened, frizzled class receptor)
- FAAP100 (FA core complex associated protein 100)
- MED17 (mediator complex subunit 17)
- IARS2 (isoleucyl-tRNA synthetase 2, mitochondrial)
- CLN8 (CLN8 transmembrane ER and ERGIC protein)
- PTCD3 (pentatricopeptide repeat domain 3)
- FKRP (fukutin related protein)
- EXOC7 (exocyst complex component 7)
- NF2 (NF2, moesin-ezrin-radixin like (MERLIN) tumor suppressor)
- GSX2 (GS homeobox 2)
- GFAP (glial fibrillary acidic protein)
